# Renal Tubulopathies and related disorders

Organism: Homo sapiens
Source: PanelApp Australia gene panels (green: diagnostic grade; amber: borderline; red: low evidence)

This panel was developed/updated in Dec'22 and is maintained by the KidGen Collaborative, and is a consensus panel used by VCGS, GHQ, and RMH. This panel contains genes that cause: -renal tubular disorders -electrolyte abnormalities (e.g. Na, K, H, Mg, Ca, PO4, Cl, HCO3) -aldosterone abnormalities -nephrolithiasis -metabolic renal diseases It supersedes the following panels: Bartter syndrome, Dent disease, Diabetes Insipidus, Hyperoxaluria, Metabolic renal disease, Nephrolithiasis and Nephrocalcinosis, Renal abnormalities of calcium and phosphate metabolism, Renal Abnormalities of Magnesium Metabolism, Renal Hypertension and Disorders of Aldosterone Metabolism, and Renal Tubulopathies_KidGen.

Genes on the panel (134):
- GLA (galactosidase alpha): green, (x-linked; Fabry disease (MIM# 301500)) PMID:8878432 PMID:30681346
- CLCNKB (chloride voltage-gated channel Kb): green, (biallelic; Bartter syndrome, type 3, MIM# 607364; Bartter syndrome, type 4b, digenic, MIM# 613090) PMID:18310267 PMID:15044642
- PHEX (phosphate regulating endopeptidase X-linked): green, (x-linked; Hypophosphatemic rickets, X-linked dominant; OMIM #307800) PMID:31065622
- SCNN1G (sodium channel epithelial 1 subunit gamma): green, (both monoallelic and biallelic; Pseudohypoaldosteronism, type I, MIM# 264350; Liddle syndrome 2, MIM# 618114) PMID:22207244 PMID:31655555
- MOCOS (molybdenum cofactor sulfurase): green, (biallelic; Xanthinuria type II, MIM#603592) PMID:17368066 PMID:34356852
- GALNT3 (polypeptide N-acetylgalactosaminyltransferase 3): green, (biallelic; Tumoral calcinosis, hyperphosphatemic, familial, 1, MIM# 211900) PMID:20358599 PMID:32125652
- KL (klotho): amber, (both monoallelic and biallelic (but biallelic mutations cause a more severe disease form); Hyperphosphatemia; Tumoral calcinosis, hyperphosphatemic, familial, 3 MIM#617994) PMID:17710231 PMID:31013726
- CLCNKA (chloride voltage-gated channel Ka): amber, (biallelic; Bartter syndrome, type 4b, digenic; OMIM #613090) PMID:18310267 PMID:15044642
- CNNM2 (cyclin and CBS domain divalent metal cation transport mediator 2): green, (both monoallelic and biallelic (but biallelic mutations cause a more severe disease form); Hypomagnesemia 6, renal MIM#613882; Hypomagnesemia, seizures, and mental retardation MIM#616418) PMID:35170241 PMID:34604137
- SLC26A1 (solute carrier family 26 member 1): red, (both monoallelic and biallelic; Nephrolithiasis, calcium oxalate, MIM#167030) PMID:27125215 PMID:20160351
- FAM111A (FAM111 trypsin like peptidase A): green, (monoallelic; autosomal dominant Kenny-Caffey syndrome MONDO:0007478) PMID:33010201 PMID:32996714
- WNK4 (WNK lysine deficient protein kinase 4): green, (monoallelic; Pseudohypoaldosteronism, type IIB, MIM# 614491) PMID:31044551 PMID:22266938
- SLC4A1 (solute carrier family 4 member 1 (Diego blood group)): green, (both monoallelic and biallelic; Distal renal tubular acidosis 4 with haemolytic anaemia, MIM# 611590; MONDO:0012700) PMID:10926824 PMID:9312167
- CYP17A1 (cytochrome P450 family 17 subfamily A member 1): green, (biallelic; 17-alpha-hydroxylase/17,20-lyase deficiency, MIM# 202110)
- ATP1A1 (ATPase Na+/K+ transporting subunit alpha 1): green, (monoallelic; Charcot-Marie-Tooth disease, axonal, type 2DD, OMIM #618036; Hypomagnesemia, seizures, and mental retardation 2, OMIM #618314) PMID:30388404
- RRAGD (Ras related GTP binding D): green, (monoallelic; Inherited renal tubular disease, MONDO:0015962, RRAGD-related; dilated cardiomyopathy) PMID:34607910
- CYP11B1 (cytochrome P450 family 11 subfamily B member 1): green, (monoallelic; Aldosteronism, glucocorticoid-remediable, MIM#	103900) PMID:29703198 PMID:1731223
- KCNA1 (potassium voltage-gated channel subfamily A member 1): green, (monoallelic; Episodic ataxia/myokymia syndrome MIM#160120) PMID:32316562 PMID:11026449
- BSND (barttin CLCNK type accessory subunit beta): green, (biallelic; Bartter syndrome, type 4a, MIM# 602522) PMID:21269598 PMID:30174009
- TBCE (tubulin folding cofactor E): green, (biallelic; Hypoparathyroidism-retardation-dysmorphism syndrome, OMIM #241410) PMID:27666369
- ENPP1 (ectonucleotide pyrophosphatase/phosphodiesterase 1): green, (both monoallelic and biallelic; Arterial calcification, generalized, of infancy, 1, MIM# 208000; Cole disease, MIM# 615522) PMID:15605415 PMID:20016754
- AP2S1 (adaptor related protein complex 2 subunit sigma 1): green, (monoallelic; Hypocalciuric hypercalcaemia, type III, MIM# 600740; MONDO:0010926) PMID:33729479 PMID:3204769
- STX16 (syntaxin 16): green, (monoallelic; Pseudohypoparathyroidism, type IB, MIM#603233) PMID:27338644 PMID:15579741
- SCN4A (sodium voltage-gated channel alpha subunit 4): green, (both monoallelic and biallelic; Myotonia congenita, atypical, acetazolamide-responsive , MIM#608390; Myasthenic syndrome, congenital, 16, MIM# 614198) PMID:34671263 PMID:11591859
- SLC2A2 (solute carrier family 2 member 2): green, (biallelic; Fanconi-Bickel syndrome, MIM# 227810) PMID:22145468 PMID:30950137
- AMMECR1 (AMMECR nuclear protein 1): green, (x-linked; Midface hypoplasia, hearing impairment, elliptocytosis, and nephrocalcinosis, MIM# 300990) PMID:28089922 PMID:27811305
- CDC73 (cell division cycle 73): green, (monoallelic; Hyperparathyroidism-jaw tumour syndrome, MIM# 145001; Hyperparathyroidism, familial primary, MIM# 145000) PMID:12434154
- RET (ret proto-oncogene): green, (monoallelic; Multiple endocrine neoplasia IIB, MIM# 162300; Multiple endocrine neoplasia IIA, MIM# 171400) PMID:8099202 PMID:7906866
- PDE3A (phosphodiesterase 3A): green, (monoallelic; Hypertension and brachydactyly syndrome, MIM# 112410) PMID:25961942
- TRPV5 (transient receptor potential cation channel subfamily V member 5): red, (biallelic; TRPV5-related hypercalciuria (MONDO:0009550)) PMID:38528055 PMID:14679186
- AIRE (autoimmune regulator): green, (monoallelic; Autoimmune polyendocrinopathy syndrome , type I, with or without reversible metaphyseal dysplasia, OMIM #240300) PMID:35521792
- NHERF1 (NHERF family PDZ scaffold protein 1): red, (monoallelic; Nephrolithiasis/osteoporosis, hypophosphatemic, 2, MIM# 612287) PMID:18784102
- SLC36A2 (solute carrier family 36 member 2): amber, (both monoallelic and biallelic; Iminoglycinuria, digenic MIM#242600; Hyperglycinuria MIM#138500) PMID:26141664 PMID:19033659
- SLC34A1 (solute carrier family 34 member 1): green, (both monoallelic and biallelic; Nephrolithiasis/osteoporosis, hypophosphatemic, 1 612286; Hypercalcaemia, infantile, 2 MIM#616963) PMID:33099630 PMID:32216560
- TRPM6 (transient receptor potential cation channel subfamily M member 6): green, (biallelic; Hypomagnesaemia 1, intestinal (MIM#602014)) PMID:21669885
- MAGED2 (MAGE family member D2): green, (x-linked; Bartter syndrome, type 5, antenatal, transient, MIM# 300971) PMID:34895150 PMID:35668994
- CACNA1D (calcium voltage-gated channel subunit alpha1 D): green, (monoallelic; MONDO:0014200; Primary aldosteronism, seizures, and neurologic abnormalities, MIM# 615474) PMID:23913001 PMID:32336187
- HNF1B (HNF1 homeobox B): green, (monoallelic; Renal cysts and diabetes syndrome, MIM#137920) PMID:27234911
- CTNS (cystinosin, lysosomal cystine transporter): green, (biallelic; Cystinosis, nephropathic MIM#219800)
- TRPM7 (transient receptor potential cation channel subfamily M member 7): green, (monoallelic; Familial primary hypomagnesemia, MONDO:0018100, TRPM7-related) PMID:35561741 PMID:35712613
- VDR (vitamin D receptor): green, (biallelic; Rickets, vitamin D-resistant, type IIA, MIM# 277440) PMID:17970811 PMID:9005998
- EHHADH (enoyl-CoA hydratase and 3-hydroxyacyl CoA dehydrogenase): green, (monoallelic; Fanconi renotubular syndrome 3, MIM#615605) PMID:24401050 PMID:35738466
- MEN1 (menin 1): green, (monoallelic; Multiple endocrine neoplasia 1 MIM#131100)
- SLC25A25 (solute carrier family 25 member 25): red, (monoallelic; Nephrolithiasis MONDO:0008171,SLC25A25 related) PMID:34346195
- ADCY10 (adenylate cyclase 10): amber, (monoallelic; Hypercalciuria, absorptive, susceptibility to, MIM#143870) PMID:11932268
- CASR (calcium sensing receptor): green, (monoallelic; Hypocalcemia, autosomal dominant, with Bartter syndrome, MIM#601198; Hypocalciuric hypercalcemia, type I, MIM# 145980) PMID:30760291 PMID:8813042
- CLDN16 (claudin 16): green, (biallelic; amelogenesis imperfecta MONDO#0019507, CLDN16-related; Hypomagnesemia 3, renal MIM#248250) PMID:16501001 PMID:32869508
- OCRL (OCRL inositol polyphosphate-5-phosphatase): green, (x-linked; Dent disease 2, MIM #300555; Lowe syndrome, MIM# 309000)
- CPT2 (carnitine palmitoyltransferase 2): green, (biallelic; CPT II deficiency, lethal neonatal 608836; CPT II deficiency, infantile 600649) PMID:11477613 PMID:12410208
- FAM20C (FAM20C golgi associated secretory pathway kinase): green, (biallelic; MONDO:0009821; Raine syndrome, MIM# 259775) PMID:32833257 PMID:19250384
- GRHPR (glyoxylate and hydroxypyruvate reductase): green, (biallelic; Hyperoxaluria, primary, type II, MIM# 260000; MONDO:0009824) PMID:11030416 PMID:24116921
- AVPR2 (arginine vasopressin receptor 2): green, (x-linked; Nephrogenic syndrome of inappropriate antidiuresis 300539; Diabetes insipidus, nephrogenic 304800) PMID:9127330 PMID:1356229
- WDR72 (WD repeat domain 72): green, (biallelic; Amelogenesis imperfecta, type IIA3, MIM# 613211; Distal RTA) PMID:30028803 PMID:30779877
- HSD11B2 (hydroxysteroid 11-beta dehydrogenase 2): green, (biallelic; MONDO:0009025; Apparent mineralocorticoid excess, MIM# 218030) PMID:7670488 PMID:17314322
- DMP1 (dentin matrix acidic phosphoprotein 1): green, (biallelic; Hypophosphatemic rickets MIM#241520) PMID:32920683 PMID:17033621
- GNAS (GNAS complex locus): green, (monoallelic; Pseudohypoparathyroidism Ic (612462) AD; Pituitary adenoma 3, multiple types, somatic (617686)) PMID:15331575
- KCNJ5 (potassium inwardly rectifying channel subfamily J member 5): green, (monoallelic; Hyperaldosteronism, familial, type III, MIM# 613677) PMID:24574546 PMID:22203740
- EGFR (epidermal growth factor receptor): green, (biallelic; Inflammatory skin and bowel disease, neonatal 2, MONDO:0014481)
- SCNN1A (sodium channel epithelial 1 subunit alpha): green, (both monoallelic and biallelic; Bronchiectasis with or without elevated sweat chloride 2 613021 AD; Pseudohypoaldosteronism, type I 264350 AR.) PMID:28710092 PMID:31301676
- MMUT (methylmalonyl-CoA mutase): green, (biallelic; Methylmalonic aciduria, mut(0) type, MIM# 251000) PMID:1977311 PMID:11528502
- PCBD1 (pterin-4 alpha-carbinolamine dehydratase 1): green, (biallelic; Hyperphenylalaninemia, BH4-deficient, D, MIM# 264070) PMID:24848070 PMID:24204001
- SLC1A1 (solute carrier family 1 member 1): amber, (biallelic; Dicarboxylic aminoaciduria, MIM# 222730) PMID:21123949
- VPS33B (VPS33B late endosome and lysosome associated): green, (biallelic; Arthrogryposis, renal dysfunction, and cholestasis 1 (MIM#208085)) PMID:31777725 PMID:31240160
- KCNJ1 (potassium inwardly rectifying channel subfamily J member 1): green, (biallelic; Bartter syndrome, type 2, MIM#241200) PMID:19096086 PMID:12086641
- CDKN1B (cyclin dependent kinase inhibitor 1B): green, (monoallelic; Multiple endocrine neoplasia type 4, MEN4, OMIM #610755)
- SLC7A7 (solute carrier family 7 member 7): green, (biallelic; Lysinuric protein intolerance, MIM# 222700) PMID:10080182 PMID:18716612
- NR3C2 (nuclear receptor subfamily 3 group C member 2): green, (monoallelic; Pseudohypoaldosteronism type I, autosomal dominant, MIM# 177735; MONDO:0008329) PMID:11134129 PMID:11344206
- SLC12A3 (solute carrier family 12 member 3): green, (biallelic; Gitelman syndrome, MIM# 263800) PMID:8528245 PMID:11102542
- KCNJ10 (potassium inwardly rectifying channel subfamily J member 10): green, (biallelic; SESAME syndrome, MIM# 612780) PMID:21849804 PMID:19420365
- NR3C1 (nuclear receptor subfamily 3 group C member 1): green, (monoallelic; Glucocorticoid resistance, OMIM # 615962)
- HPRT1 (hypoxanthine phosphoribosyltransferase 1): green, (x-linked; HPRT-related gout (MIM# 300323); Lesch-Nyhan syndrome (MIM# 300322)) PMID:20176575
- AVP (arginine vasopressin): green, (monoallelic; Diabetes insipidus, neurohypophyseal MIM#125700)
- FAM20A (FAM20A golgi associated secretory pathway pseudokinase): green, (biallelic; Amelogenesis imperfecta, type IG (enamel-renal syndrome) MIM#204690) PMID:24196488 PMID:23697977
- ATP6V0A4 (ATPase H+ transporting V0 subunit a4): green, (biallelic; Renal tubular acidosis, distal, autosomal recessive, MIM#602722) PMID:10973252 PMID:12414817
- SLC6A19 (solute carrier family 6 member 19): green, (both monoallelic and biallelic; Hyperglycinuria, MIM# 138500; Hartnup disorder, MIM# 234500) PMID:15286788
- AQP2 (aquaporin 2): green, (both monoallelic and biallelic; Diabetes insipidus, nephrogenic MIM#125800) PMID:7537761 PMID:11536078
- CA2 (carbonic anhydrase 2): green, (biallelic; Osteopetrosis, autosomal recessive 3, with renal tubular acidosis, MIM#259730) PMID:34624559 PMID:12566520
- AGXT (alanine--glyoxylate aminotransferase): green, (biallelic; MONDO:0009823; Hyperoxaluria, primary, type 1, MIM# 259900) PMID:10453743 PMID:2039493
- APRT (adenine phosphoribosyltransferase): green, (biallelic; Adenine phosphoribosyltransferase deficiency, MIM#614723) PMID:1353080 PMID:2227934
- OXGR1 (oxoglutarate receptor 1): amber, (monoallelic; Nephrolithiasis, calcium oxalate, 2, with nephrocalcinosis, MIM# 620374)
- CLCN2 (chloride voltage-gated channel 2): green, (monoallelic; Hyperaldosteronism, familial, type II 605635) PMID:29403012 PMID:29403011
- GATM (glycine amidinotransferase): green, (monoallelic; Fanconi renotubular syndrome 1, MIM# 134600) PMID:29654216
- SARS2 (seryl-tRNA synthetase 2, mitochondrial): green, (biallelic; neurodevelopmental disorder MONDO#070009, SARS1-related) PMID:35790048 PMID:28236339
- KLHL3 (kelch like family member 3): green, (both monoallelic and biallelic; Pseudohypoaldosteronism, type IID, MIM# 614495) PMID:24821705 PMID:34022862
- WNK1 (WNK lysine deficient protein kinase 1): green, (monoallelic; Pseudohypoaldosteronism 2C (PHA2C), MIM#614492) PMID:11498583 PMID:32790646
- SLC6A20 (solute carrier family 6 member 20): red, (monoallelic; Hyperglycinuria, MIM# 138500) PMID:24816252 PMID:19033659
- LCAT (lecithin-cholesterol acyltransferase): green, (biallelic; Norum disease MIM#245900; Fish-Eye disease, MIM# 136120) PMID:6624548 PMID:30720493
- CACNA1S (calcium voltage-gated channel subunit alpha1 S): green, (monoallelic; Hypokalemic periodic paralysis, type 1, MIM# 170400) PMID:11591859 PMID:28012042
- FOXI1 (forkhead box I1): green, (biallelic; autosomal recessive distal renal tubular acidosis MONDO:0018440) PMID:12642503 PMID:29242249
- CLCN5 (Cl-/H+ antiporter 5): green, (x-linked; Dent disease, MIM#300009; Nephrolithiasis, type I, MIM#310468) PMID:28580211
- GATA3 (GATA binding protein 3): green, (monoallelic; Hypoparathyroidism, sensorineural deafness, and renal dysplasia, OMIM #146255)
- BCS1L (BCS1 ubiquinol-cytochrome c reductase complex chaperone): green, (biallelic; Mitochondrial complex III deficiency, nuclear type MIM#112400; Bjornstad syndrome MIM#262000) PMID:26563427 PMID:17314340
- FXYD2 (FXYD domain containing ion transport regulator 2): amber, (monoallelic; Renal hypomagnesemia 2 MONDO:0007937) PMID:17980699 PMID:18448590
- SLC6A6 (solute carrier family 6 member 6): red, (monoallelic; Primary hyperoxaluria, MONDO:0002474, SLC26A6-related) PMID:35115415 PMID:21170874
- PTH1R (parathyroid hormone 1 receptor): green, (both monoallelic and biallelic; Metaphyseal chondrodysplasia, Murk Jansen type MIM#156400; Failure of tooth eruption, primary MIM#125350) PMID:7701349 PMID:17164305
- CACNA1H (calcium voltage-gated channel subunit alpha1 H): green, (monoallelic; MONDO:0014875; Hyperaldosteronism, familial, type IV MIM#617027) PMID:25907736 PMID:31126930
- HSD3B2 (hydroxy-delta-5-steroid dehydrogenase, 3 beta- and steroid delta-isomerase 2): green, (biallelic; Adrenal hyperplasia, congenital, due to 3-beta-hydroxysteroid dehydrogenase 2 deficiency, MIM# 201810)
- STRADA (STE20 related adaptor alpha): green, (biallelic; Polyhydramnios, megalencephaly, and symptomatic epilepsy; OMIM #611087)
- SLC12A1 (solute carrier family 12 member 1): green, (biallelic; Bartter syndrome, type 1, OMIM #601678)
- PTH (parathyroid hormone): green, (both monoallelic and biallelic; Hypoparathyroidism, familial isolated 1, MIM# 146200)
- ALPL (alkaline phosphatase, biomineralization associated): green, (both monoallelic and biallelic (but biallelic mutations cause a more severe disease form); Hypophosphatasia, childhood, OMIM #241510; Odontohypophosphatasia, OMIM #146300) PMID:23688511 PMID:19500388
- SLC2A9 (solute carrier family 2 member 9): green, (both monoallelic and biallelic (but biallelic mutations cause a more severe disease form); Hypouricaemia, renal, 2, MIM# 612076) PMID:19926891 PMID:25966807
- CLDN19 (claudin 19): green, (biallelic; Hypomagnesaemia 5, renal, with ocular involvement, MIM#248190) PMID:22422540 PMID:27530400
- KCNJ16 (potassium inwardly rectifying channel subfamily J member 16): green, (biallelic; deafness; Renal tubulopathy) PMID:33811157 PMID:33840812
- SLC7A9 (solute carrier family 7 member 9): green, (both monoallelic and biallelic; Cystinuria, MIM# 220100) PMID:10471498
- NDUFAF6 (NADH:ubiquinone oxidoreductase complex assembly factor 6): amber, (biallelic; Fanconi renotubular syndrome 5, MIM#	618913) PMID:27466185
- SLC4A4 (solute carrier family 4 member 4): green, (biallelic; Hemiplegic migraine; Renal tubular acidosis, proximal, with ocular abnormalities, MIM# 604278) PMID:29914390 PMID:10545938
- VIPAS39 (VPS33B interacting protein, apical-basolateral polarity regulator, spe-39 homolog): green, (biallelic; Arthrogryposis, renal dysfunction, and cholestasis 2, MIM#613404) PMID:20190753 PMID:35151346
- HNF4A (hepatocyte nuclear factor 4 alpha): green, (monoallelic; MODY, type I, OMIM # 125850; Fanconi renotubular syndrome 4, with maturity-onset diabetes of the young, OMIM #616026) PMID:31875549 PMID:30005691
- XDH (xanthine dehydrogenase): green, (biallelic; Xanthinuria, type I (MIM#278300)) PMID:32071838
- CLDN10 (claudin 10): green, (biallelic; HELIX syndrome, MIM#617671) PMID:28686597
- SLC34A3 (solute carrier family 34 member 3): green, (biallelic; Hypophosphataemic rickets with hypercalciuria, (MIM#241530)) PMID:32524022
- UMOD (uromodulin): green, (monoallelic; Hyperuricemic nephropathy, familial juvenile 1, MIM#	162000) PMID:12471200 PMID:12629136
- RRM2B (ribonucleotide reductase regulatory TP53 inducible subunit M2B): green, (biallelic; Rod-cone dystrophy, sensorineural deafness, and Fanconi-type renal dysfunction, MIM# 268315; Mitochondrial DNA depletion syndrome 8A (encephalomyopathic type wi) PMID:32827185 PMID:24741716
- EGF (epidermal growth factor): red, (biallelic; Hypomagnesemia 4, renal, MIM#611718) PMID:17671655
- CUL3 (cullin 3): green, (monoallelic; Pseudohypoaldosteronism, type IIE, MIM# 614496) PMID:22266938
- CYP24A1 (cytochrome P450 family 24 subfamily A member 1): green, (biallelic; Hypercalcaemia, infantile, 1, MIM# 143880; MONDO:0020739) PMID:21675912 PMID:33186763
- FGF23 (fibroblast growth factor 23): green, (both monoallelic and biallelic; autosomal dominant hypophosphatemic rickets MONDO:0008660; familial hyperphosphatemic tumoral calcinosis/hyperphosphatemic hyperostosis syndrome MONDO:0100251) PMID:25378588 PMID:34444516
- RMND1 (required for meiotic nuclear division 1 homolog): green, (biallelic; Combined oxidative phosphorylation deficiency 11 MIM#614922) PMID:18835491 PMID:23022099
- GCM2 (GCM transcription factor 2): green, (both monoallelic and biallelic; Hyperparathyroidism 4, OMIM #617343; Hypoparathyroidism, familial isolated 2, OMIM #618883)
- SLC5A2 (solute carrier family 5 member 2): green, (both monoallelic and biallelic (but biallelic mutations cause a more severe disease form); Renal glucosuria, MIM#	233100) PMID:21165652 PMID:12436245
- CYP27B1 (cytochrome P450 family 27 subfamily B member 1): green, (biallelic; Vitamin D-dependent rickets, type I MIM#264700) PMID:27473561 PMID:34492747
- ATP6V1B1 (ATPase H+ transporting V1 subunit B1): green, (both monoallelic and biallelic; Distal renal tubular acidosis 2 with progressive sensorineural hearing loss, MIM# 267300) PMID:12414817 PMID:9916796
- CYP21A2 (cytochrome P450 family 21 subfamily A member 2): green, (biallelic; Hyperandrogenism, nonclassic type, due to 21-hydroxylase deficiency, 201910; Adrenal hyperplasia, congenital, due to 21-hydroxylase deficiency, 201910) PMID:11397897 PMID:12930931
- SCNN1B (sodium channel epithelial 1 subunit beta): green, (both monoallelic and biallelic; Pseudohypoaldosteronism, type I, MIM# 264350; Liddle syndrome 1, MIM# 177200) PMID:8589714
- CYP2R1 (cytochrome P450 family 2 subfamily R member 1): green, (biallelic; Rickets due to defect in vitamin D 25-hydroxylation deficiency MIM#600081) PMID:28548312 PMID:15128933
- GNA11 (G protein subunit alpha 11): green, (monoallelic; Hypocalciuric hypercalcemia, type II MIM#145981; Hypocalcemia, autosomal dominant 2 MIM#615361) PMID:27334330 PMID:23802536
- SLC22A12 (solute carrier family 22 member 12): green, (biallelic; Hypouricemia, renal, MIM# 220150, MONDO:0020728) PMID:34756726 PMID:34412930
- HOGA1 (4-hydroxy-2-oxoglutarate aldolase 1): green, (biallelic; Hyperoxaluria, primary, type III MIM#613616) PMID:21896830 PMID:20797690
- ATP6V1C2 (ATPase H+ transporting V1 subunit C2): red, (biallelic; Distal renal tubular acidosis) PMID:31959358
- FAH (fumarylacetoacetate hydrolase): green, (biallelic; Tyrosinemia type I MONDO:0010161) PMID:8318997 PMID:8364576
- CYP11B2 (cytochrome P450 family 11 subfamily B member 2): green, (biallelic; Hypoaldosteronism, congenital, due to CMO I deficiency (MIM#203400) or due to CMO II deficiency (MIM#610600)) PMID:9360501 PMID:9814506
- SLC3A1 (solute carrier family 3 member 1): green, (both monoallelic and biallelic; Cystinuria, MIM# 220100) PMID:25964309
- TFCP2L1 (transcription factor CP2 like 1): amber, (biallelic; Inherited renal tubular disease, MONDO:0015962, TFGP2L1-related) PMID:40569305 PMID:33097957

Parent terms: is a Renal and urinary tract disorders
